Phenotype: abnormal sternocostal joint morphology
Species: Mus musculus
Database: Mouse Genome Informatics, Mammalian Phenotype annotations of single-gene genotypes
Description: any anomaly in the normal joining of the ribs to the sternum
Identifier: MP:0008148
Synonyms: abnormal rib-sternum attachment
Parent terms: is a abnormal sternum morphology; is a abnormal rib joint morphology; is a abnormal synovial joint morphology
Child terms with annotated genes: asymmetric sternocostal joints (32)

Genes whose perturbation gives this phenotype (37):
- Hoxc8 (homeobox C8): Hoxc8<tm1Phb>/Hoxc8<tm1Phb> PMID:1348969; Hoxc8<tm2Jepl>/Hoxc8<tm2Jepl> PMID:19621436; Hoxc8<tm2Jepl>/Hoxc8<+> PMID:19621436; 3 more
- Myf5 (myogenic factor 5): Myf5<tm1Jae>/Myf5<tm1Jae> PMID:7720708; Myf5<tm1Jae>/Myf5<tm1Jae> PMID:1423602
- Pcgf6 (polycomb group ring finger 6): Pcgf6<tm1.2Hko>/Pcgf6<tm1.2Hko> PMID:28304275
- Lmo4 (LIM domain only 4): Lmo4<tm2Sho>/Lmo4<tm2Sho> PMID:14966286
- Pds5a (PDS5 cohesin associated factor A): Pds5a<Gt(RRM243)Byg>/Pds5a<Gt(RRM243)Byg> PMID:19412548
- Deaf1 (DEAF1, transcription factor): Deaf1<tm1Sho>/Deaf1<tm1Sho> PMID:14966286
- Traf4 (TNF receptor associated factor 4): Traf4<tm1Mrio>/Traf4<tm1Mrio> PMID:11943846
- Intu (inturned planar cell polarity protein): Intu<dtm>/Intu<dtm> PMID:25774014
- Vangl2 (VANGL planar cell polarity 2): Vangl2<Lp>/Vangl2<Lp> PMID:13435227
- Nabp2 (nucleic acid binding protein 2): Nabp2<tm1.2Kkha>/Nabp2<tm1.2Kkha> PMID:23408915
- Tcf15 (transcription factor 15): Tcf15<tm1Eno>/Tcf15<tm1Eno> PMID:8955271
- Pcgf2 (polycomb group ring finger 2): Pcgf2<tm1Hko>/Pcgf2<tm1Hko> PMID:8625838
- Smarcad1 (SNF2 related chromatin remodeling ATPase with DExD box 1): Smarcad1<tm1Gos>/Smarcad1<tm1Gos> PMID:10415348
- Foxc1 (forkhead box C1): Foxc1<ch>/Foxc1<ch> PMID:25808752
- sc (screwtail): sc/sc
- Scmh1 (Scm polycomb group homolog 1): Scmh1<tm1Hko>/Scmh1<tm1Hko> PMID:17215307
- Fst (follistatin): Fst<tm1Zuk>/Fst<tm1Zuk> PMID:7885475
- Hoxc9 (homeobox C9): Hoxc9<tm1Hsu>/Hoxc9<+> PMID:7547473
- Gnai3 (G protein subunit alpha i3): Gnai3<tm1Lbi>/Gnai3<tm1Lbi> PMID:23236180
- Myf6 (myogenic factor 6): Myf6<tm1Thbr>/Myf6<tm1Thbr> PMID:7720708; Myf6<tm1Wb>/Myf6<tm1Wb> PMID:7588068
- Hoxb9 (homeobox B9): Hoxb9<tm1Mrc>/Hoxb9<tm1Mrc> PMID:9013929
- Tapt1 (transmembrane anterior posterior transformation 1): Tapt1<L5Jcs1>/Tapt1<L5Jcs1> PMID:16024820
- Gdf11 (growth differentiation factor 11): Gdf11<tm1Sjl>/Gdf11<tm1Sjl> PMID:24019467; Gdf11<tm1Sjl>/Gdf11<+> PMID:24019467
- Bmp7 (bone morphogenetic protein 7): Bmp7<tm1Rob>/Bmp7<tm1Rob> PMID:7590254
- Mdfi (MyoD family inhibitor): Mdfi<tm1Krt>/Mdfi<tm1Krt> PMID:9799236
- Lfng (LFNG O-fucosylpeptide 3-beta-N-acetylglucosaminyltransferase): Lfng<tm1Grid>/Lfng<tm1Grid> PMID:14960495
- Gsc (goosecoid homeobox): Gsc<tm1Bhr>/Gsc<tm1Bhr> PMID:7555726; Gsc<tm1Pgr>/Gsc<tm1Pgr> PMID:9533949
- Eya1 (EYA transcriptional coactivator and phosphatase 1): Eya1<tm1Rilm>/Eya1<tm1Rilm> PMID:10471511
- Bmpr2 (bone morphogenetic protein receptor type 2): Bmpr2<tm1Kmi>/Bmpr2<+> PMID:15542835
- Fgfr1 (fibroblast growth factor receptor 1): Fgfr1<tm2Jrt>/Fgfr1<tm2Jrt> PMID:9694798; Fgfr1<tm1Jrt>/Fgfr1<tm2Jrt> PMID:9694798; Fgfr1<tm4Jrt>/Fgfr1<tm4Jrt> PMID:9694798; 3 more
- Hoxc4 (homeobox C4): Hoxc4<tm1Hsu>/Hoxc4<tm1Hsu> PMID:8626021; Hoxc4<tm1Mrc>/Hoxc4<tm1Mrc> PMID:8660891; Hoxc4<tm1Mrc>/Hoxc4<+> PMID:8660891
- Cpap (centrosome assembly and centriole elongation protein): Cpap<tm1a(EUCOMM)Wtsi>/Cpap<tm1a(EUCOMM)Wtsi> PMID:23166506
- ur (urogenital): ur/ur PMID:13525591
- Six1 (sine oculis-related homeobox 1): Six1<tm1Mair>/Six1<tm1Mair> PMID:12668636
- Hoxb8 (homeobox B8): Hoxb8<tm1.1Jdes>/Hoxb8<tm1.1Jdes> PMID:10559485; Hoxb8<tm1Omm>/Hoxb8<tm1Omm> PMID:14623233; Hoxb8<tm1.1Jdes>/Hoxb8<+> PMID:10559485
- Tshz1 (teashirt zinc finger family member 1): Tshz1<tm1Core>/Tshz1<tm1Core> PMID:17586487; Tshz1<tm1Core>/Tshz1<+> PMID:17586487
- Slc29a1 (solute carrier family 29 (nucleoside transporters), member 1): Slc29a1<tm1Msg>/Slc29a1<tm1Msg> PMID:27237608

Further genes annotated to more specific terms (27):
- Zfand5 (zinc finger, AN1-type domain 5)
- Gpc3 (glypican 3)
- Sgpl1 (sphingosine phosphate lyase 1)
- Hoxd8 (homeobox D8)
- Arid5b (AT-rich interaction domain 5B)
- Phc2 (polyhomeotic 2)
- En1 (engrailed 1)
- Dppa4 (developmental pluripotency associated 4)
- Ssbp3 (single-stranded DNA binding protein 3)
- Hoxa5 (homeobox A5)
- Zfp950 (zinc finger protein 950)
- Tiparp (TCDD-inducible poly(ADP-ribose) polymerase)
- Rps7 (ribosomal protein S7)
- Mllt3 (myeloid/lymphoid or mixed-lineage leukemia; translocated to, 3)
- Sema3a (sema domain, immunoglobulin domain (Ig), short basic domain, secreted, (semaphorin) 3A)
- Hoxd3 (homeobox D3)
- Schip1 (schwannomin interacting protein 1)
- Fstl1 (follistatin-like 1)
- Map3k4 (mitogen-activated protein kinase kinase kinase 4)
- Ash1l (ASH1 like histone lysine methyltransferase)
- Sox11 (SRY (sex determining region Y)-box 11)
- Rpl38 (ribosomal protein L38)
- Hoxa10 (homeobox A10)
- Chuk (conserved helix-loop-helix ubiquitous kinase)
- Ptch1 (patched 1)
- Impa1 (inositol (myo)-1(or 4)-monophosphatase 1)
- Csrnp1 (cysteine-serine-rich nuclear protein 1)
